# CXCR chemokine receptor binding

Organism: Homo sapiens
Source: Gene Ontology annotations
Aspect: molecular function
Evidence codes: IBA biological aspect of ancestor; IDA direct assay; IPI physical interaction

Binding to a chemokine receptor in the CXCR family.

Genes annotated directly (4):
- CXCL8 (C-X-C motif chemokine ligand 8): enables, IDA (occurs in membrane; has input CXCR2) PMID:25411203; IBA
- CXCL12 (C-X-C motif chemokine ligand 12): enables, IDA PMID:20388803; IDA (occurs in membrane; has input ACKR3) PMID:25411203; IDA (occurs in membrane; has input CXCR4) PMID:25411203; IBA
- ITCH (itchy E3 ubiquitin protein ligase): enables, IPI with CXCR4 PMID:19116316
- CXCL11 (C-X-C motif chemokine ligand 11): enables, IDA (occurs in membrane; has input CXCR3) PMID:25411203

Genes annotated directly: enables, IBA (10):
CCL28, PF4, PPBP, CXCL13, CXCL5, CXCL6, PF4V1, CCL27, CXCL10, CXCL9

Further genes annotated to more specific terms (3):
CX3CL1 TFF2 YARS1

Identifier: GO:0045236
Synonyms: alpha chemokine receptor binding
Parent terms: is a chemokine receptor binding
Child terms with annotated genes: interleukin-8 receptor binding (3); CXCR4 chemokine receptor binding (1); CXCR5 chemokine receptor binding (1); CXCR3 chemokine receptor binding (5)
